# GO0007263 nitric oxide mediated signal transduction

Organism: Mus musculus
Source: miEAA, miRWalk GO mature

microRNAs (9):
mmu-miR-19b-3p, mmu-miR-17-5p, mmu-miR-30e-5p, mmu-miR-301b-3p, mmu-miR-425-5p, mmu-miR-223-3p, mmu-miR-34b-5p, mmu-miR-15a-5p, mmu-miR-9-5p
